Organism: Schizosaccharomyces pombe
Source: Gene Ontology annotations
Aspect: biological process
Evidence codes: IBA biological aspect of ancestor; IEA electronic annotation

Genes annotated directly: involved in, IBA (14):
rga10, rga2, rga3, rga4, rga6, rga7, rga8, rga9, rgf1, rgf2, rgf3, rhb1, SPOM_SPAC18B11.11, tsc2

Genes annotated directly: involved in, IEA (5):
- dss4 (guanyl-nucleotide exchange factor)
- efc25 (Ras guanine nucleotide exchange factor efc25)
- gdi1 (GDP dissociation inhibitor Gdi1)
- mrs6 (Rab geranylgeranyltransferase escort protein)
- ste6 (RasGEF Ste6)

Further genes annotated to more specific terms (14):
- cdc11 (SIN component scaffold protein cdc11)
- pim1 (RCC1 family Ran GEF)
- cdc14 (SIN component Cdc14)
- sid2 (serine/threonine protein kinase (NDR family) Sid2)
- sbp1 (Ran GTPase-binding protein Sbp1)
- SPOM_SPAC16E8.13 (ubiquitin-protein ligase E3)
- ras1 (GTPase Ras1)
- sid1 (PAK-like GC kinase Sid1)
- rdi1 (Rho GDP dissociation inhibitor Rdi1)
- sid4 (SIN component scaffold protein Sid4)
- mob1 (Sid2-Mob1 kinase complex regulatory subunit Mob1)
- etd1 (Spg1-binding protein Etd1)
- spg1 (GTPase Spg1)
- cdc7 (serine/threonine protein kinase SIN pathway Cdc7)

GO term: small GTPase-mediated signal transduction
An intracellular signaling cassette in which a small monomeric GTPase relays a signal.
Identifier: GO:0007264
Synonyms: small GTPase mediated signal transduction
Parent terms: is a intracellular signaling cassette
Child terms with annotated genes: Ras protein signal transduction (4); Rho protein signal transduction (1); septation initiation signaling (9); Ran protein signal transduction (2)
